Organism: Homo sapiens
Source: Probes & Drugs

Targets (13):
- ERBB2 (erb-b2 receptor tyrosine kinase 2): biochemical pActivity 4.52
- BLK (BLK proto-oncogene, Src family tyrosine kinase): biochemical pActivity 4.52
- EGFR (epidermal growth factor receptor): biochemical pActivity 4.52
- ERBB4 (erb-b2 receptor tyrosine kinase 4): biochemical pActivity 4.52
- TXK (TXK tyrosine kinase): biochemical pActivity 4.77
- ABCB11 (ATP binding cassette subfamily B member 11): biochemical pActivity 5.18
- ITK (IL2 inducible T cell kinase): biochemical pActivity 4.52
- BTK (Bruton tyrosine kinase): inhibitor; covalent; biochemical pActivity 9.0; cellular pActivity 7.74
- KCNH2 (potassium voltage-gated channel subfamily H member 2): biochemical pActivity 5.85
- BMX (BMX non-receptor tyrosine kinase): biochemical pActivity 6.12
- PI4KB (phosphatidylinositol 4-kinase beta): biochemical pActivity 5.51
- JAK3 (Janus kinase 3): biochemical pActivity 4.72
- TEC (tec protein tyrosine kinase): biochemical pActivity 7.04

Compound: Remibrutinib
